Gene list: dauer formation variant WBPhenotype:0000637
Species: Caenorhabditis elegans
Database: WormEnrichr library RNAi Phenotypes WormBase 2018
Set type: genes associated with a phenotype

Genes (20):
akt-1 akt-2 cep-1 daf-16 daf-18 daf-19 daf-2 daf-3 daf-5 ftt-2 hmr-1 let-363 mfb-1 nhr-85 npr-14 par-5 pdhk-2 pdp-1 sgk-1 tomm-40
